regulation of apoptotic process (GO:0042981)
Drosophila melanogaster, FlyEnrichr library GO Biological Process GeneRIF

Set type: genes linked to the term through PubMed papers that mention both

Genes (14):
AGO1, yki, wg, Jarid2, toy, sd, Nurf-38, nub, Hipk, ey, bsk, Ilp2, Stat92E, PKD
